# Fructose catabolism

Organism: Rattus norvegicus
Source: Reactome, Enrichment Map gene sets
Note: members projected from human orthologs

Genes (5):
- Aldh1a1 (aldehyde dehydrogenase 1 family, member A1)
- Aldob (aldolase, fructose-bisphosphate B)
- Glyctk (glycerate kinase)
- Khk (ketohexokinase)
- Tkfc (triokinase and FMN cyclase)

Identifier: R-RNO-70350.1
